Organism: Mus musculus
Source: miEAA, GO Annotations indirect mature

microRNAs (4):
mmu-miR-3065-5p, mmu-miR-136-5p, mmu-miR-297a-5p, mmu-miR-122-5p

microRNA set: positive regulation of phospholipase A2 activity (GO:0032430)
